# endodeoxyribonuclease activity, producing 5'-phosphomonoesters (GO:0016888)

Organism: Caenorhabditis elegans
Source: WormEnrichr library GO Molecular Function 2018
Set type: genes annotated to a Gene Ontology molecular function

Genes (9):
crn-1, xpg-1, dcr-1, him-18, fan-1, exo-1, gen-1, dna-2, slx-1
